DPM3-congenital disorder of glycosylation
Homo sapiens, GenCC gene-disease validity submissions

Identifier: MONDO:0013049

Genes (1):
- DPM3 (dolichyl-phosphate mannosyltransferase subunit 3, regulatory): moderate (autosomal recessive, ClinGen) PMID:10835346 PMID:19576565; strong (autosomal recessive, Labcorp Genetics (formerly Invitae)) PMID:19576565 PMID:28803818; supportive (autosomal recessive, Orphanet) PMID:20301507; strong (autosomal recessive, G2P) PMID:19576565 PMID:35932216; 1 more
